Kleefstra syndrome
Rattus norvegicus, Rat Genome Database disease ontology annotations

A syndrome that is characterized by developmental delay and intellectual disability, severely limited or absent speech, and weak muscle tone.

Identifier: DOID:0080597
Parent terms: is a intellectual disability; is a congenital heart disease; is a syndrome; is a Craniofacial Abnormalities
Child terms with annotated genes: Kleefstra syndrome 1 (13); Kleefstra syndrome 2 (1)
Evidence codes: ISO sequence orthology

Genes annotated directly (1):
- Ehmt1 (euchromatic histone lysine methyltransferase 1): ISO PMID:19896504; ISO PMID:21538692; ISO PMID:21910222; 1 more

Further genes annotated to more specific terms (13):
Kmt2c, Hadhb, Nrdc, Myof, Paep, Abcc9, Kif16b, Dsp, Sftpa1, Tbc1d4, Tasp1, Lama5, Zmym2
